# ICD10:Q786

Organism: Homo sapiens
Source: DISEASES (Jensen lab), knowledge channel; confidence from 1 to 5

Genes annotated directly (2):
- EXT2 (exostosin glycosyltransferase 2): confidence 5, MedlinePlus | confidence 4, UniProtKB-KW
- EXT1 (exostosin glycosyltransferase 1): confidence 5, MedlinePlus | confidence 4, UniProtKB-KW
